T cell proliferation
Xenopus laevis, Gene Ontology annotations

The expansion of a T cell population by cell division. Follows T cell activation.

Identifier: GO:0042098
Synonyms: T lymphocyte proliferation; T-cell proliferation; T-lymphocyte proliferation
Parent terms: is a T cell activation; is a lymphocyte proliferation
Aspect: biological process
Evidence codes: ISA sequence alignment

Genes annotated directly (1):
- fkbp1a.L (FKBP prolyl isomerase 1A L homeolog): acts upstream of or within, ISA PMID:11341768
